Organism: Homo sapiens
Source: Harmonizome dataset HMDB Metabolites of Enzymes
Set type: metabolite
Association: protein-metabolite associations by manual literature curation
Measurement: association by literature curation

Genes (34):
- APOA1 (apolipoprotein A1)
- APOA4 (apolipoprotein A4)
- APOA5 (apolipoprotein A5)
- APOB (apolipoprotein B)
- APOC3 (apolipoprotein C3)
- APOE (apolipoprotein E)
- CD36 (CD36 molecule (CD36 blood group))
- CEL (carboxyl ester lipase)
- CES1 (carboxylesterase 1)
- CETP (cholesteryl ester transfer protein)
- CPT1A (carnitine palmitoyltransferase 1A)
- CPT1B (carnitine palmitoyltransferase 1B)
- CPT2 (carnitine palmitoyltransferase 2)
- DGAT1 (diacylglycerol O-acyltransferase 1)
- DGAT2 (diacylglycerol O-acyltransferase 2)
- LIPA (lipase A, lysosomal acid type)
- LIPC (lipase C, hepatic type)
- LIPE (lipase E, hormone sensitive type)
- LIPF (lipase F, gastric type)
- LIPG (lipase G, endothelial type)
- LPL (lipoprotein lipase)
- MGLL (monoglyceride lipase)
- MOGAT1 (monoacylglycerol O-acyltransferase 1)
- MOGAT2 (monoacylglycerol O-acyltransferase 2)
- MOGAT3 (monoacylglycerol O-acyltransferase 3)
- MTTP (microsomal triglyceride transfer protein)
- P4HB (prolyl 4-hydroxylase subunit beta)
- PLB1 (phospholipase B1)
- PNLIP (pancreatic lipase)
- PNLIPRP1 (pancreatic lipase related protein 1)
- PNLIPRP2 (pancreatic lipase related protein 2 (gene/pseudogene))
- PNPLA3 (patatin like domain 3, 1-acylglycerol-3-phosphate O-acyltransferase)
- PNPLA4 (patatin like domain 4, phospholipase and triacylglycerol lipase)
- SLC27A1 (solute carrier family 27 member 1)

Gene list: TG(20:3(5Z,8Z,11Z)/20:3n6/22:1(13Z))
Link: http://www.hmdb.ca/metabolites/HMDB51194
